ethanol dehydrogenase (NAD+) activity
Homo sapiens, Gene Ontology annotations

Catalysis of the reaction: ethanol + NAD+ = acetaldehyde + NADH + H+.

Identifier: GO:0120542
Parent terms: is a alcohol dehydrogenase (NAD+) activity
Aspect: molecular function
Evidence codes: EXP inferred from experiment; IDA direct assay; IEA electronic annotation

Genes annotated directly (2):
- ADH1B (alcohol dehydrogenase 1B (class I), beta polypeptide): enables, IDA PMID:15564879; IDA PMID:3676282
- ADH1C (alcohol dehydrogenase 1C (class I), gamma polypeptide): enables, EXP PMID:6391957; IEA
